# DRAP1 (DR1 associated protein 1) (part 3 of 3)

Organism: Homo sapiens
Source: TFLink, small- and large-scale evidence

Targets, continued:
RFX1, RFX2, RFX3, RFXANK, RFXAP, RGCC, RGL1, RGL2, RGMB, RGN, RGP1, RGR, RGS14, RGS2, RGS3, RGS5, RGS6, RGS9, RGS9BP, RHBDF1, RHBDF2, RHBG, RHCE, RHEB, RHEBL1,
RHEX, RHOA, RHOB, RHOBTB1, RHOBTB3, RHOC, RHOF, RHOG, RHOT1, RHOT2, RHOV, RIBC1, RIC1, RIC8A, RIC8B, RICTOR, RIDA, RIF1, RIGI, RILP, RIMOC1, RIMS3, RIN1, RING1, RINT1,
RIOK1, RIOK2, RIOK3, RIOX1, RIPK1, RIPK2, RIPK4, RIT1, RITA1, RLF, RLIG1, RLIM, RMDN1, RMDN2, RMDN3, RMI1, RMI2, RMND1, RMND5A, RMND5B, RMP64, RNASE11, RNASE4, RNASEH1, RNASEH2A,
RNASEH2C, RNASEK, RNASEK-C17orf49, RNASET2, RND1, RND2, RND3, RNF10, RNF103, RNF11, RNF111, RNF113A, RNF114, RNF115, RNF122, RNF123, RNF126, RNF128, RNF13, RNF130, RNF138, RNF139, RNF14, RNF141, RNF144B,
RNF145, RNF149, RNF166, RNF168, RNF169, RNF170, RNF181, RNF185, RNF187, RNF19A, RNF19B, RNF215, RNF216, RNF220, RNF24, RNF26, RNF31, RNF34, RNF38, RNF39, RNF4, RNF41, RNF43, RNF44, RNF5,
RNF6, RNF7, RNF8, RNFT2, RNGTT, RNPC3, RNPEPL1, RNPS1, RO60, ROBO1, ROCK2, ROGDI, ROMO1, ROR1, RORA, RP2, RPA2, RPA3, RPAIN, RPAP1, RPAP2, RPAP3, RPE, RPF1, RPF2,
RPH3A, RPH3AL, RPL10, RPL10A, RPL11, RPL12, RPL13, RPL13A, RPL14, RPL15, RPL17, RPL17-C18orf32, RPL18, RPL18A, RPL19, RPL21, RPL22, RPL22L1, RPL23, RPL23A, RPL24, RPL26, RPL26L1, RPL27, RPL27A,
RPL28, RPL29, RPL3, RPL30, RPL31, RPL32, RPL34, RPL35, RPL35A, RPL36, RPL36A, RPL36A-HNRNPH2, RPL36AL, RPL37, RPL37A, RPL38, RPL39, RPL3L, RPL4, RPL41, RPL5, RPL6, RPL7, RPL7A, RPL7L1,
RPL8, RPL9, RPLP0, RPLP1, RPLP2, RPN1, RPN2, RPP21, RPP25L, RPP30, RPP40, RPRD1A, RPRD1B, RPRD2, RPS10, RPS10-NUDT3, RPS11, RPS12, RPS13, RPS14, RPS15, RPS15A, RPS16, RPS17, RPS18,
RPS19, RPS19BP1, RPS2, RPS20, RPS21, RPS23, RPS24, RPS25, RPS26, RPS27, RPS27A, RPS27L, RPS28, RPS29, RPS3, RPS3A, RPS4X, RPS4Y1, RPS5, RPS6, RPS6KA1, RPS6KA3, RPS6KA5, RPS6KB1, RPS6KB2,
RPS6KL1, RPS7, RPS8, RPS9, RPSA, RPTOR, RPUSD2, RPUSD3, RPUSD4, RRAGA, RRAGB, RRAGC, RRAS, RRBP1, RREB1, RRM1, RRM2, RRN3, RRP1, RRP12, RRP15, RRP1B, RRP36, RRP7A, RRP8,
RRP9, RRS1, RSAD1, RSBN1, RSBN1L, RSF1, RSL1D1, RSL24D1, RSPH14, RSPH3, RSPRY1, RSRC2, RSRP1, RSU1, RTBDN, RTCA, RTF1, RTF2, RTKN, RTKN2, RTL10, RTL8C, RTN2, RTN3, RTN4,
RTN4IP1, RTRAF, RUBCN, RUFY1, RUFY4, RUMY1, RUMY2, RUNDC3A, RUNDC3B, RUNX1, RUSF1, RUVBL1, RUVBL2, RWDD2A, RWDD2B, RWDD4, RXFP4, RXRB, RYBP, S100A1, S100A10, S100A11, S100A13, S100A14, S100A16,
S100A4, S100P, S100PBP, SAC3D1, SACK1D, SACK1G, SACM1L, SAE1, SAFB, SAFB2, SALL1, SAMD10, SAMD15, SAMD3, SAMD4A, SAMD4B, SAMD8, SAMHD1, SAMM50, SAMTOR, SANBR, SAP130, SAP18, SAP30, SAP30BP,
SAP30L, SAPCD2, SAR1A, SARAF, SARDH, SARNP, SARS1, SARS2, SART1, SASH1, SAT1, SAT2, SATB2, SAV1, SAXO1, SAXO6, SAYSD1, SBDS, SBF1, SBNO1, SBNO2, SC5D, SCAF1, SCAF11, SCAF4,
SCAI, SCAMP1, SCAMP4, SCAMP5, SCAND1, SCAND3, SCAP, SCAPER, SCARB1, SCD, SCFD1, SCFD2, SCG3, SCGN, SCLT1, SCLY, SCML1, SCML2, SCN2A, SCN9A, SCNM1, SCNN1G, SCO1, SCO2, SCOC,
SCP2, SCPEP1, SCRIB, SCRN2, SCRT1, SCYL1, SCYL2, SCYL3, SDAD1, SDC1, SDC2, SDC4, SDCBP, SDCBP2, SDE2, SDF2L1, SDF4, SDHA, SDHAF1, SDHAF2, SDHAF3, SDHAF4, SDHB, SDHC, SDHD,
SDK1, SDR39U1, SEC11A, SEC11C, SEC13, SEC14L1, SEC14L2, SEC14L5, SEC16B, SEC22A, SEC22C, SEC23A, SEC23B, SEC23IP, SEC24A, SEC24B, SEC24C, SEC24D, SEC31A, SEC61A1, SEC61B, SEC61G, SEC62, SEC63, SECISBP2,
SECISBP2L, SEL1L, SELENBP1, SELENOF, SELENOH, SELENOI, SELENOM, SELENOO, SELENOP, SELENOS, SELENOT, SELENOW, SEM1, SEMA3B, SEMA3G, SEMA4B, SEMA4C, SEMA4F, SEMA4G, SEMA6A, SEMA6C, SEMA7A, SENP6, SENP7, SEPSECS,
SEPTIN1, SEPTIN10, SEPTIN11, SEPTIN2, SEPTIN7, SEPTIN8, SEPTIN9, SERAC1, SERBP1, SERF2, SERINC1, SERINC3, SERINC4, SERINC5, SERP1, SERPINA1, SERPINA10, SERPINA11, SERPINA3, SERPINA4, SERPINA5, SERPINA6, SERPINA7, SERPINB1, SERPINB6,
SERPINB9, SERPINC1, SERPIND1, SERPINE1, SERPINF1, SERPINF2, SERPINH1, SERPINI1, SERTAD1, SERTAD2, SERTAD3, SESN1, SESN2, SESN3, SET, SETBP1, SETD1A, SETD1B, SETD2, SETD3, SETD5, SETD6, SETD9, SETDB1, SETDB2,
SETMAR, SETX, SEZ6, SEZ6L2, SF1, SF3A1, SF3A2, SF3A3, SF3B1, SF3B2, SF3B3, SF3B4, SF3B5, SF3B6, SFI1, SFN, SFPQ, SFR1, SFT2D3, SFXN3, SFXN5, SGCE, SGF29, SGK1, SGK2,
SGMS1, SGO1, SGO2, SGSM2, SGSM3, SGTA, SGTB, SH2B1, SH2B3, SH2D3C, SH2D6, SH3BGR, SH3BGRL2, SH3BGRL3, SH3BP1, SH3BP2, SH3BP4, SH3BP5L, SH3D19, SH3GL1, SH3GLB1, SH3KBP1, SH3PXD2A, SH3PXD2B, SH3RF2,
SH3TC1, SH3YL1, SHANK2, SHARPIN, SHB, SHBG, SHC1, SHCBP1, SHF, SHFL, SHH, SHISA5, SHKBP1, SHLD2, SHLD3, SHMT1, SHOC2, SHPK, SHPRH, SHROOM1, SIAE, SIAH1, SIAH2, SIDT2, SIGIRR,
SIGMAR1, SIKE1, SIL1, SIN3A, SIN3B, SINHCAF, SIPA1L1, SIPA1L3, SIRAL1, SIRAL2, SIRT1, SIRT2, SIRT4, SIRT5, SIRT6, SIRT7, SIVA1, SIX1, SIX4, SIX5, SKA1, SKA2, SKA3, SKAP2, SKI,
SKIC2, SKIC3, SKIDA1, SKP1, SKP2, SLAIN2, SLBP, SLC10A3, SLC10A7, SLC11A2, SLC12A1, SLC12A4, SLC12A5, SLC12A6, SLC12A7, SLC12A9, SLC13A3, SLC13A5, SLC15A4, SLC16A1, SLC16A10, SLC16A13, SLC16A3, SLC16A5, SLC17A1,
SLC17A5, SLC17A9, SLC19A2, SLC1A4, SLC1A5, SLC20A1, SLC22A10, SLC22A11, SLC22A23, SLC22A31, SLC22A4, SLC22A9, SLC23A1, SLC23A2, SLC24A1, SLC25A1, SLC25A10, SLC25A12, SLC25A13, SLC25A14, SLC25A16, SLC25A17, SLC25A19, SLC25A20, SLC25A22,
SLC25A23, SLC25A25, SLC25A26, SLC25A28, SLC25A29, SLC25A3, SLC25A30, SLC25A32, SLC25A33, SLC25A35, SLC25A36, SLC25A37, SLC25A4, SLC25A42, SLC25A44, SLC25A45, SLC25A46, SLC25A47, SLC25A5, SLC25A6, SLC26A2, SLC26A6, SLC27A5, SLC28A1, SLC29A1,
SLC2A1, SLC2A11, SLC2A13, SLC2A14, SLC2A2, SLC2A3, SLC2A4, SLC2A4RG, SLC2A6, SLC2A8, SLC2A9, SLC30A1, SLC30A10, SLC30A5, SLC30A6, SLC30A7, SLC30A9, SLC31A1, SLC31A2, SLC33A1, SLC34A1, SLC35A1, SLC35A2, SLC35A3, SLC35A4,
SLC35B1, SLC35B3, SLC35B4, SLC35C1, SLC35D2, SLC35D4, SLC35E1, SLC35E2A, SLC35E2B, SLC35E3, SLC35F5, SLC35F6, SLC35G2, SLC36A1, SLC37A2, SLC37A3, SLC38A1, SLC38A10, SLC38A12, SLC38A2, SLC38A6, SLC38A9, SLC39A1, SLC39A10, SLC39A11,
SLC39A13, SLC39A14, SLC39A3, SLC39A4, SLC39A5, SLC39A6, SLC39A7, SLC39A8, SLC39A9, SLC3A2, SLC40A1, SLC41A1, SLC41A3, SLC43A1, SLC43A2, SLC44A1, SLC44A4, SLC45A4, SLC46A1, SLC49A3, SLC49A4, SLC4A11, SLC4A1AP, SLC4A2, SLC4A7,
SLC50A1, SLC51B, SLC52A2, SLC5A2, SLC5A3, SLC5A6, SLC5A9, SLC60A1, SLC60A2, SLC61A1, SLC66A1, SLC66A2, SLC66A3, SLC67A2, SLC68A1, SLC6A11, SLC6A12, SLC6A13, SLC6A14, SLC6A6, SLC6A8, SLC71A1, SLC71A2, SLC75A1, SLC7A11,
SLC7A2, SLC7A5, SLC7A6, SLC7A6OS, SLC7A7, SLC8A2, SLC8B1, SLC9A1, SLC9A5, SLC9A6, SLC9B1, SLC9D1, SLCO2B1, SLCO4A1, SLCO4C1, SLF2, SLFN5, SLIRP, SLK, SLMAP, SLTM, SLU7, SLX4, SLX4IP, SLX9,
SMAD2, SMAD4, SMAD5, SMAD6, SMAD7, SMAP1, SMAP2, SMARCA1, SMARCA2, SMARCA4, SMARCA5, SMARCAD1, SMARCAL1, SMARCB1, SMARCC1, SMARCC2, SMARCD1, SMARCD2, SMC1A, SMC2, SMC3, SMC4, SMC5, SMG1, SMG5,
SMG6, SMG8, SMG9, SMIM1, SMIM12, SMIM13, SMIM14, SMIM15, SMIM20, SMIM24, SMIM26, SMIM29, SMIM30, SMIM5, SMIM7, SMLR1, SMNDC1, SMO, SMOC1, SMOX, SMPD3, SMPD4, SMPDL3B, SMS, SMTN,
SMU1, SMURF2, SMYD3, SMYD5, SNAI1, SNAP23, SNAP29, SNAP47, SNAPC1, SNAPC2, SNAPC3, SNAPC4, SNAPIN, SND1, SNED1, SNF8, SNIP1, SNORC, SNRK, SNRNP25, SNRNP27, SNRNP35, SNRNP40, SNRNP48, SNRPA,
SNRPA1, SNRPB, SNRPB2, SNRPC, SNRPD1, SNRPD2, SNRPE, SNRPG, SNRPN, SNTA1, SNTB2, SNTG1, SNU13, SNUPN, SNURF, SNW1, SNX1, SNX10, SNX11, SNX12, SNX13, SNX17, SNX18, SNX22, SNX25,
SNX27, SNX29, SNX3, SNX30, SNX4, SNX5, SNX6, SNX7, SNX8, SNX9, SOAT1, SOCS1, SOCS3, SOCS4, SOCS5, SOCS7, SOD1, SOD2, SON, SORBS1, SORBS3, SORD, SORL1, SORT1, SOS1,
SOS2, SOWAHC, SOX12, SOX13, SOX18, SOX2, SOX6, SOX7, SOX9, SP1, SP140L, SP2, SP3, SP5, SP6, SPA17, SPACA5, SPACA6, SPAG1, SPAG16, SPAG4, SPAG5, SPAG7, SPAG8, SPAG9,
SPART, SPAST, SPATA13, SPATA2, SPATA20, SPATA24, SPATA2L, SPATA33, SPATA4, SPATA7, SPATC1L, SPATS2L, SPC24, SPC25, SPCS2, SPCS3, SPDL1, SPDYC, SPECC1, SPEF2, SPEN, SPESP1, SPG11, SPG21, SPG7,
SPHK1, SPHK2, SPICE1, SPIDR, SPIN2B, SPIN3, SPIN4, SPINDOC, SPIRE2, SPMIP10, SPMIP6, SPNS1, SPOCD1, SPOCK2, SPON2, SPOP, SPOUT1, SPP1, SPPL2B, SPPL3, SPRED2, SPRING, SPRY1, SPRY2, SPRY4,
SPRYD3, SPRYD4, SPRYD7, SPSB1, SPSB2, SPSB3, SPTAN1, SPTBN1, SPTBN4, SPTLC1, SPTLC2, SPTSSA, SPTY2D1, SQLE, SQOR, SQSTM1, SRA1, SRARP, SRBD1, SRC, SRCAP, SRCIN1, SRD5A1, SREBF1, SRF,
SRFBP1, SRGAP1, SRGAP2, SRGAP2C, SRGAP3, SRM, SRP14, SRP19, SRP54, SRP68, SRP72, SRPK1, SRPRA, SRPRB, SRRD, SRRM1, SRRM3, SRRM5, SRRT, SRSF1, SRSF10, SRSF11, SRSF2, SRSF3, SRSF4,
SRSF5, SRSF6, SRSF7, SRSF8, SRSF9, SRXN1, SS18L1, SS18L2, SSB, SSBP1, SSBP3, SSC4D, SSH2, SSNA1, SSR1, SSR2, SSR3, SSR4, SSTR5, SSU72, SSUH2, ST13, ST20, ST3GAL1, ST3GAL3,
ST3GAL6, ST6GAL1, ST6GALNAC6, ST7L, STAG1, STAG2, STAG3, STAM2, STAP2, STARD10, STARD13, STARD3, STARD4, STARD5, STARD6, STARD7, STARD9, STAT1, STAT2, STAT3, STAT4, STAT5B, STAT6, STAU1, STAU2,
STC2, STEAP2, STEEP1, STIL, STIM1, STIM2, STIMATE, STIMATE-MUSTN1, STIP1, STK11, STK11IP, STK16, STK17A, STK17B, STK25, STK26, STK3, STK32C, STK35, STK38, STK38L, STK4, STK40, STKLD1, STMN1,
STMN3, STMP1, STOM, STOML1, STOML2, STOX2, STPG1, STRADA, STRADB, STRAP, STRIP1, STRIP2, STRN, STRN3, STRN4, STT3A, STUB1, STUM, STX10, STX12, STX16, STX16-NPEPL1, STX18, STX1B, STX5,
STX6, STX7, STX8, STXBP1, STXBP2, STXBP3, STXBP4, STXBP5L, STYX, STYXL1, SUB1, SUCLA2, SUDS3, SUFU, SUGCT, SUGP1, SUGP2, SUGT1, SULT1A1, SULT1A2, SULT2A1, SULT6B1, SUMF1, SUMF2, SUMO1,
SUMO3, SUN1, SUN2, SUN3, SUOX, SUPT20H, SUPT3H, SUPT5H, SUPT7L, SUPV3L1, SURF1, SURF2, SURF4, SURF6, SUSD3, SUSD6, SUV39H2, SV2A, SVIL, SVIP, SVOP, SWI5, SWSAP1, SWT1, SYAP1,
SYBU, SYCE3, SYDE2, SYF2, SYMPK, SYN1, SYNCRIP, SYNDIG1L, SYNE4, SYNGR2, SYNJ1, SYNJ2BP, SYNJ2BP-COX16, SYNM, SYNRG, SYP, SYS1, SYS1-DBNDD2, SYT11, SYT14, SYT4, SYT7, SYT8, SYTL1, SYVN1,
SZRD1, SZT2, TAB1, TAB2, TAB3, TACC3, TACO1, TADA2B, TADA3, TAF1, TAF10, TAF11, TAF12, TAF13, TAF15, TAF1A, TAF1B, TAF1C, TAF1D, TAF2, TAF3, TAF4, TAF4B, TAF5, TAF6L,
TAF8, TAF9, TAF9B, TAFA2, TAFA5, TAFAZZIN, TAGLN2, TALDO1, TAMM41, TANC1, TANGO2, TANK, TAOK1, TAOK2, TAOK3, TAP2, TAPBPL, TARDBP, TARS1, TARS2, TARS3, TAS1R1, TAS2R14, TASOR, TASOR2,
TATDN1, TATDN2, TATDN3, TAX1BP1, TAX1BP3, TBC1D10A, TBC1D10B, TBC1D12, TBC1D13, TBC1D16, TBC1D19, TBC1D20, TBC1D22A, TBC1D22B, TBC1D23, TBC1D2B, TBC1D31, TBC1D5, TBC1D7, TBC1D8, TBC1D8B, TBC1D9, TBC1D9B, TBCA, TBCB,
TBCC, TBCCD1, TBCD, TBCE, TBCEL, TBCK, TBL1X, TBL2, TBP, TBPL1, TBX2, TBX21, TBX6, TCAF1, TCAF2C, TCAIM, TCAP, TCEA1, TCEA2, TCEAL4, TCEAL8, TCEANC2, TCERG1, TCF12, TCF19,
TCF25, TCF3, TCF7, TCF7L2, TCFL5, TCHP, TCIM, TCIRG1, TCOF1, TCP1, TCP11L1, TCP11L2, TCTA, TCTN1, TCTN3, TDG, TDP1, TDP2, TDRD3, TDRKH, TDRP, TEAD1, TEAD2, TEAD3, TEAD4,
TECPR2, TECR, TEDC1, TEDC2, TEFM, TELO2, TEN1, TENM4, TENT4B, TENT5A, TENT5B, TENT5C, TERF1, TERF2, TERF2IP, TESC, TESK1, TESK2, TET1, TET2, TET3, TEX10, TEX14, TEX19, TEX2,
TEX22, TEX264, TEX38, TF, TFAM, TFB1M, TFB2M, TFCP2, TFDP1, TFDP2, TFE3, TFEB, TFF3, TFG, TFIP11, TFPI, TFR2, TFRC, TGDS, TGFB1, TGFBI, TGFBR1, TGFBR2, TGFBR3, TGIF1,
TGIF2, TGM2, TGM5, TGOLN2, TGS1, THADA, THAP1, THAP11, THAP12, THAP2, THAP4, THAP5, THAP6, THAP7, THAP9, THBS1, THBS3, THBS4, THEM4, THEM6, THG1L, THOC1, THOC2, THOC5, THOP1,
THPO, THRB, THTPA, THUMPD1, THUMPD3, THYN1, TIA1, TIAL1, TICAM1, TICAM2, TICRR, TIFA, TIGAR, TIGD1, TIGD2, TIGD5, TIGD6, TIMCC, TIMELESS, TIMM10, TIMM10B, TIMM13, TIMM17A, TIMM17B, TIMM21,
TIMM23, TIMM23B, TIMM29, TIMM44, TIMM50, TIMM8B, TIMM9, TIMP2, TIMP3, TINAGL1, TINF2, TIPARP, TIPE1, TIPIN, TIRAP, TJAP1, TJP2, TJP3, TK1, TK2, TKFC, TKT, TLCD1, TLCD3B, TLCD5,
TLDC2, TLE1, TLE2, TLE3, TLE4, TLE6, TLK1, TLK2, TLL2, TLN1, TLNRD1, TM2D1, TM2D2, TM2D3, TM4SF1, TM4SF5, TM7SF2, TM9SF2, TM9SF4, TMA16, TMA7, TMBIM1, TMBIM6, TMC6, TMC7,
TMC8, TMCC1, TMCO1, TMCO4, TMCO6, TMED10, TMED2, TMED4, TMED5, TMED6, TMED7, TMED8, TMED9, TMEM101, TMEM102, TMEM106A, TMEM106C, TMEM11, TMEM115, TMEM116, TMEM120A, TMEM120B, TMEM126A, TMEM126B, TMEM127,
TMEM128, TMEM129, TMEM131, TMEM131L, TMEM134, TMEM135, TMEM138, TMEM140, TMEM141, TMEM144, TMEM147, TMEM14A, TMEM14B, TMEM14C, TMEM150A, TMEM150B, TMEM160, TMEM161A, TMEM161B, TMEM165, TMEM167A, TMEM167B, TMEM169, TMEM170B, TMEM175,
TMEM177, TMEM179, TMEM179B, TMEM18, TMEM181, TMEM182, TMEM183A, TMEM184A, TMEM184C, TMEM191B, TMEM191C, TMEM192, TMEM198, TMEM200A, TMEM201, TMEM203, TMEM205, TMEM208, TMEM209, TMEM212, TMEM214, TMEM216, TMEM217, TMEM219, TMEM222,
TMEM223, TMEM230, TMEM231, TMEM232, TMEM237, TMEM242, TMEM243, TMEM245, TMEM248, TMEM250, TMEM255A, TMEM256, TMEM256-PLSCR3, TMEM258, TMEM259, TMEM260, TMEM263, TMEM267, TMEM33, TMEM35B, TMEM37, TMEM38A, TMEM39A, TMEM39B, TMEM41A,
TMEM42, TMEM43, TMEM44, TMEM45A, TMEM45B, TMEM50A, TMEM50B, TMEM51, TMEM52, TMEM53, TMEM59, TMEM60, TMEM62, TMEM63A, TMEM63B, TMEM64, TMEM65, TMEM68, TMEM69, TMEM70, TMEM79, TMEM82, TMEM86B, TMEM87A, TMEM87B,
TMEM8B, TMEM9, TMEM91, TMEM94, TMEM97, TMEM98, TMF1, TMLHE, TMOD3, TMPO, TMPPE, TMPRSS9, TMSB10, TMT1A, TMT1B, TMTC2, TMTC3, TMTC4, TMUB2, TMX3, TMX4, TNFAIP1, TNFAIP3, TNFAIP8, TNFRSF10A,
TNFRSF10B, TNFRSF10C, TNFRSF10D, TNFRSF12A, TNFRSF19, TNFRSF1A, TNFRSF21, TNFSF10, TNFSF13, TNFSF4, TNFSF9, TNIP1, TNK1, TNK2, TNKS, TNKS2, TNNC1, TNNI2, TNNI3K, TNNT1, TNPO1, TNPO3, TNRC18, TNRC6A, TNRC6B,
TNRC6C, TNS1, TNS2, TNS3, TNS4, TOB1, TOB2, TOE1, TOGARAM1, TOM1, TOM1L1, TOM1L2, TOMM20, TOMM22, TOMM34, TOMM40, TOMM40L, TOMM5, TOMM6, TOMM7, TOMM70, TONSL, TOP1, TOP1MT, TOP2A,
TOP2B, TOP3B, TOPORS, TOR1A, TOR1AIP2, TOR1B, TOR3A, TOR4A, TOX3, TOX4, TP53, TP53BP1, TP53I13, TP53I3, TP53INP1, TP53RK, TPCN1, TPCN2, TPD52, TPD52L2, TPH2, TPI1, TPK1, TPM1, TPM3,
TPM4, TPMT, TPP1, TPP2, TPRA1, TPRG1L, TPRKB, TPRN, TPST1, TPT1, TPX2, TRA2A, TRA2B, TRABD2A, TRADD, TRAF1, TRAF2, TRAF4, TRAF6, TRAF7, TRAFD1, TRAIP, TRAK1, TRAK2, TRAP1,
TRAPPC1, TRAPPC11, TRAPPC12, TRAPPC13, TRAPPC14, TRAPPC2, TRAPPC2B, TRAPPC2L, TRAPPC3, TRAPPC4, TRAPPC5, TRAPPC6A, TRAPPC6B, TRAPPC8, TRAPPC9, TRAV41, TRBV20-1, TREX1, TRIB1, TRIB3, TRIM11, TRIM13, TRIM15, TRIM17, TRIM2,
TRIM21, TRIM23, TRIM24, TRIM25, TRIM26, TRIM27, TRIM28, TRIM32, TRIM33, TRIM35, TRIM36, TRIM37, TRIM38, TRIM39, TRIM4, TRIM41, TRIM44, TRIM47, TRIM5, TRIM50, TRIM52, TRIM62, TRIM65, TRIM67, TRIM69,
TRIM74, TRIM8, TRIO, TRIP10, TRIP11, TRIP4, TRIQK, TRIR, TRIT1, TRMO, TRMT1, TRMT10A, TRMT10B, TRMT10C, TRMT11, TRMT1L, TRMT2A, TRMT2B, TRMT44, TRMT5, TRMT6, TRMT61B, TRMU, TRNAU1AP, TRNP1,
TRNT1, TROAP, TRPC4AP, TRPM4, TRPM7, TRPT1, TRPV3, TRRAP, TRUB1, TRUB2, TSACC, TSC1, TSC2, TSC22D1, TSC22D2, TSC22D3, TSC22D4, TSEN15, TSEN2, TSEN34, TSEN54, TSFM, TSGA10, TSHR, TSHZ1,
TSKU, TSLIG1, TSLIG2, TSLIG3A, TSLIG3B, TSLIG3C, TSN, TSNAX, TSNAX-DISC1, TSNAXIP1, TSPAN1, TSPAN10, TSPAN13, TSPAN17, TSPAN3, TSPAN31, TSPAN4, TSPO, TSPYL1, TSPYL2, TSPYL4, TSR1, TSR2, TSR3, TSSC4,
TSSK6, TST, TSTD2, TTBK2, TTC1, TTC12, TTC13, TTC14, TTC17, TTC19, TTC21A, TTC21B, TTC23, TTC23L, TTC27, TTC3, TTC31, TTC32, TTC38, TTC39A, TTC39B, TTC39C, TTC4, TTC6, TTC7A,
TTC9C, TTF1, TTF2, TTI1, TTI2, TTK, TTL, TTLL1, TTLL11, TTLL12, TTLL13, TTLL4, TTLL5, TTPAL, TTR, TTYH1, TTYH3, TUBA1B, TUBA1C, TUBA4A, TUBB, TUBB2A, TUBB2B, TUBB3, TUBB4B,
TUBD1, TUBE1, TUBG1, TUBG2, TUBGCP3, TUBGCP4, TUBGCP5, TUBGCP6, TUFM, TUFT1, TULP3, TUSC2, TUT1, TUT4, TUT7, TVP23B, TVP23C, TWF2, TWNK, TWSG1, TXLNA, TXLNG, TXN, TXN2, TXNDC11,
TXNDC12, TXNDC15, TXNDC16, TXNDC17, TXNDC5, TXNDC9, TXNIP, TXNL1, TXNL4A, TXNL4B, TXNRD1, TXNRD2, TYK2, TYMP, TYMS, TYRO3, TYSND1, TYW1, TYW1B, TYW3, TYW5, TZMP1, U2AF1L4, U2AF2, U2SURP,
UACA, UAP1, UBA1, UBA2, UBA3, UBA52, UBA6, UBA7, UBAC1, UBAC2, UBALD1, UBALD2, UBAP1, UBAP2, UBAP2L, UBB, UBC, UBE2A, UBE2B, UBE2D1, UBE2D2, UBE2D3, UBE2E1, UBE2E3, UBE2F,
UBE2F-SCLY, UBE2G1, UBE2G2, UBE2H, UBE2J1, UBE2J2, UBE2L3, UBE2M, UBE2N, UBE2O, UBE2Q1, UBE2Q2, UBE2R2, UBE2S, UBE2T, UBE2V1, UBE2V2, UBE2W, UBE2Z, UBE3B, UBE3D, UBE4A, UBE4B, UBFD1, UBL5,
UBL7, UBN1, UBN2, UBOX5, UBP1, UBQLN1, UBQLN4, UBR1, UBR2, UBR3, UBR4, UBR5, UBR7, UBTD1, UBTF, UBXN11, UBXN2A, UBXN2B, UBXN4, UBXN6, UBXN7, UCHL5, UCK1, UCK2, UCKL1,
UCP2, UEVLD, UFC1, UFD1, UFL1, UFSP1, UFSP2, UGDH, UGGT1, UGGT2, UGP2, UGT2A3, UGT2B10, UGT2B4, UGT2B7, UHMK1, UHRF1, UHRF2, UIMC1, ULK1, ULK4, UMAD1, UMPS, UNC119B, UNC13A,
UNC13B, UNC13D, UNC45A, UNC50, UNC79, UNC80, UNC93A, UNC93B1, UNK, UNKL, UPF1, UPF3A, UPF3B, UPK2, UPK3BL1, UPP2, UPRT, UQCC1, UQCC2, UQCC3, UQCC4, UQCC5, UQCC6, UQCR10, UQCR11,
UQCRB, UQCRC1, UQCRC2, UQCRH, UQCRQ, URB1, URGCP, URI1, URM1, UROD, UROS, USB1, USE1, USF1, USF2, USF3, USH1G, USO1, USP1, USP10, USP11, USP13, USP14, USP15, USP16,
USP18, USP2, USP20, USP22, USP24, USP27X, USP28, USP3, USP30, USP31, USP32, USP33, USP34, USP36, USP37, USP38, USP39, USP4, USP40, USP42, USP43, USP45, USP47, USP48, USP5,
USP53, USP54, USP6NL, USP7, USP8, USP9X, USPL1, UTP11, UTP14A, UTP15, UTP20, UTP23, UTP25, UTP3, UTP4, UTRN, UTS2B, UVRAG, UVSSA, UXS1, VAC14, VAMP1, VAMP4, VAMP7, VAMP8,
VAPA, VAPB, VARS1, VARS2, VASH2, VASN, VASP, VAT1, VAV3, VAX2, VBP1, VCF1, VCL, VCPIP1, VCPKMT, VDAC1, VDAC3, VEGFA, VEGFD, VEZF1, VEZT, VGF, VGLL4, VHL, VIL1,
VIPAS39, VIRMA, VKORC1, VLDLR, VMA12, VMA22, VMP1, VNN3P, VPS11, VPS13B, VPS16, VPS18, VPS25, VPS26A, VPS26B, VPS26C, VPS28, VPS29, VPS33A, VPS33B, VPS36, VPS37A, VPS37B, VPS37D, VPS39,
VPS41, VPS45, VPS4A, VPS4B, VPS50, VPS51, VPS52, VPS53, VPS72, VPS8, VRK1, VRK2, VRTN, VSIG10, VSIG10L, VSIR, VSNL1, VTI1A, VTN, VWA5A, VWA5B2, VWA7, VWA8, VWC2L, VWCE,
WAC, WARS1, WARS2, WAS, WASF1, WASF2, WASHC2A, WASHC2C, WASHC3, WASHC4, WASHC5, WBP1, WBP11, WBP2, WBP4, WDCP, WDFY1, WDFY2, WDFY3, WDHD1, WDPCP, WDR1, WDR11, WDR12, WDR18,
WDR19, WDR20, WDR24, WDR25, WDR26, WDR27, WDR3, WDR31, WDR33, WDR35, WDR36, WDR37, WDR4, WDR43, WDR45, WDR45B, WDR46, WDR47, WDR48, WDR5, WDR53, WDR54, WDR55, WDR59, WDR5B,
WDR6, WDR70, WDR73, WDR74, WDR75, WDR77, WDR81, WDR82, WDR83, WDR87, WDR89, WDR90, WDR93, WDSUB1, WDTC1, WEE1, WFDC3, WFIKKN1, WFS1, WHAMM, WHR1, WHRN, WIPF2, WIPI1, WIPI2,
WNK1, WNK4, WNT10A, WNT11, WNT9B, WRAP53, WRAP73, WRNIP1, WSB1, WSB2, WTAP, WTIP, WWC1, WWC2, WWC3, WWOX, WWP1, WWP2, WWTR1, XBP1, XIAP, XKR9, XPA, XPC, XPNPEP1,
XPNPEP3, XPO1, XPO5, XPO6, XPOT, XPR1, XRCC2, XRCC3, XRCC4, XRCC5, XRCC6, XRN1, XRN2, XRRA1, XTBD1, XXYLT1, XYLB, YAF2, YAP1, YARS1, YARS2, YBEY, YBX1, YBX3, YDJC,
YES1, YIF1A, YIF1B, YIPF1, YIPF2, YIPF3, YIPF5, YIPF6, YIPF7, YJU2, YJU2B, YKT6, YLPM1, YME1L1, YOD1, YPEL1, YPEL2, YPEL3, YPEL5, YRDC, YTHDC1, YTHDC2, YTHDF1, YTHDF3, YWHAB,
YWHAE, YWHAH, YWHAQ, YWHAZ, YY1, ZAR1L, ZBBX, ZBED11, ZBED5, ZBED6, ZBED8, ZBED8L, ZBTB1, ZBTB10, ZBTB12, ZBTB14, ZBTB17, ZBTB20, ZBTB22, ZBTB24, ZBTB25, ZBTB26, ZBTB33, ZBTB35, ZBTB37,
ZBTB38, ZBTB4, ZBTB40, ZBTB41, ZBTB42, ZBTB43, ZBTB45, ZBTB48, ZBTB49, ZBTB5, ZBTB7A, ZBTB7B, ZBTB9, ZC2HC1A, ZC2HC1C, ZC3H10, ZC3H11A, ZC3H12A, ZC3H12D, ZC3H13, ZC3H14, ZC3H15, ZC3H18, ZC3H3, ZC3H4,
ZC3H6, ZC3H7A, ZC3H8, ZC3HAV1, ZC3HC1, ZCCHC10, ZCCHC17, ZCCHC2, ZCCHC4, ZCCHC7, ZCCHC8, ZCCHC9, ZCRB1, ZCWPW1, ZDHHC1, ZDHHC11, ZDHHC12, ZDHHC14, ZDHHC16, ZDHHC17, ZDHHC20, ZDHHC24, ZDHHC3, ZDHHC4, ZDHHC6,
ZDHHC9, ZER1, ZFAND1, ZFAND2A, ZFAND3, ZFAND4, ZFAND5, ZFAND6, ZFC3H1, ZFHX2, ZFHX3, ZFP14, ZFP30, ZFP36, ZFP36L1, ZFP36L2, ZFP37, ZFP41, ZFP62, ZFP69, ZFP69B, ZFP90, ZFP91, ZFP91-CNTF, ZFPL1,
ZFPM1, ZFR, ZFTRAF1, ZFYVE1, ZFYVE16, ZFYVE21, ZFYVE26, ZFYVE27, ZGPAT, ZHX1, ZHX1-C8orf76, ZHX3, ZIK1, ZIM2, ZKSCAN1, ZKSCAN2, ZKSCAN3, ZKSCAN5, ZKSCAN8, ZMAT1, ZMAT2, ZMAT3, ZMAT5, ZMIZ1, ZMPSTE24,
ZMYM1, ZMYM2, ZMYM3, ZMYM4, ZMYM5, ZMYM6, ZMYND12, ZMYND8, ZNF10, ZNF101, ZNF106, ZNF107, ZNF112, ZNF117, ZNF12, ZNF121, ZNF133, ZNF134, ZNF138, ZNF14, ZNF142, ZNF143, ZNF146, ZNF148, ZNF160,
ZNF165, ZNF169, ZNF17, ZNF174, ZNF177, ZNF18, ZNF182, ZNF184, ZNF185, ZNF189, ZNF19, ZNF195, ZNF197, ZNF20, ZNF200, ZNF202, ZNF205, ZNF207, ZNF211, ZNF212, ZNF213, ZNF217, ZNF219, ZNF221, ZNF222,
ZNF224, ZNF225, ZNF226, ZNF23, ZNF230, ZNF234, ZNF24, ZNF248, ZNF25, ZNF250, ZNF251, ZNF253, ZNF254, ZNF256, ZNF26, ZNF260, ZNF263, ZNF266, ZNF268, ZNF273, ZNF274, ZNF275, ZNF277, ZNF280A, ZNF280B,
ZNF280C, ZNF280D, ZNF281, ZNF282, ZNF283, ZNF284, ZNF285, ZNF286A, ZNF286B, ZNF292, ZNF296, ZNF3, ZNF30, ZNF304, ZNF317, ZNF318, ZNF319, ZNF321P, ZNF322, ZNF324, ZNF324B, ZNF326, ZNF331, ZNF333, ZNF335,
ZNF337, ZNF33A, ZNF34, ZNF341, ZNF346, ZNF347, ZNF350, ZNF354A, ZNF354B, ZNF362, ZNF367, ZNF37A, ZNF383, ZNF384, ZNF385A, ZNF385C, ZNF391, ZNF394, ZNF397, ZNF398, ZNF408, ZNF41, ZNF410, ZNF414, ZNF416,
ZNF417, ZNF419, ZNF420, ZNF425, ZNF426, ZNF43, ZNF430, ZNF431, ZNF432, ZNF433, ZNF436, ZNF438, ZNF439, ZNF44, ZNF440, ZNF441, ZNF442, ZNF443, ZNF444, ZNF445, ZNF449, ZNF451, ZNF460, ZNF461, ZNF48,
ZNF483, ZNF484, ZNF487, ZNF488, ZNF490, ZNF491, ZNF493, ZNF497, ZNF500, ZNF501, ZNF503, ZNF510, ZNF511, ZNF512, ZNF512B, ZNF514, ZNF518A, ZNF519, ZNF524, ZNF525, ZNF526, ZNF527, ZNF528, ZNF543, ZNF544,
ZNF546, ZNF547, ZNF549, ZNF550, ZNF551, ZNF552, ZNF554, ZNF555, ZNF556, ZNF557, ZNF559, ZNF561, ZNF562, ZNF563, ZNF564, ZNF565, ZNF566, ZNF567, ZNF569, ZNF570, ZNF572, ZNF573, ZNF574, ZNF575, ZNF576,
ZNF580, ZNF581, ZNF583, ZNF584, ZNF585A, ZNF585B, ZNF587, ZNF587B, ZNF589, ZNF593, ZNF594, ZNF596, ZNF597, ZNF599, ZNF600, ZNF606, ZNF607, ZNF608, ZNF609, ZNF611, ZNF614, ZNF616, ZNF621, ZNF622, ZNF623,
ZNF624, ZNF625, ZNF625-ZNF20, ZNF626, ZNF627, ZNF629, ZNF638, ZNF639, ZNF644, ZNF646, ZNF649, ZNF652, ZNF653, ZNF654, ZNF658, ZNF66, ZNF660, ZNF664, ZNF668, ZNF669, ZNF670, ZNF670-ZNF695, ZNF672, ZNF674, ZNF675,
ZNF680, ZNF682, ZNF684, ZNF687, ZNF688, ZNF689, ZNF69, ZNF691, ZNF692, ZNF695, ZNF696, ZNF697, ZNF699, ZNF7, ZNF700, ZNF701, ZNF703, ZNF706, ZNF707, ZNF708, ZNF709, ZNF71, ZNF711, ZNF714, ZNF721,
ZNF724, ZNF737, ZNF74, ZNF740, ZNF746, ZNF747, ZNF749, ZNF75D, ZNF76, ZNF761, ZNF763, ZNF764, ZNF765, ZNF766, ZNF77, ZNF771, ZNF773, ZNF775, ZNF776, ZNF778, ZNF780A, ZNF780B, ZNF781, ZNF782, ZNF783,
ZNF784, ZNF786, ZNF787, ZNF788P, ZNF789, ZNF790, ZNF791, ZNF792, ZNF799, ZNF8, ZNF81, ZNF813, ZNF816, ZNF821, ZNF823, ZNF827, ZNF83, ZNF830, ZNF839, ZNF84, ZNF841, ZNF844, ZNF845, ZNF846, ZNF850,
ZNF852, ZNF862, ZNF865, ZNF878, ZNF891, ZNF90, ZNF91, ZNF92, ZNF93, ZNFX1, ZNG1A, ZNG1C, ZNG1E, ZNG1F, ZNHIT1, ZNHIT2, ZNHIT3, ZNHIT6, ZNRD2, ZNRF1, ZNRF3, ZRANB2, ZRSR2, ZSCAN10, ZSCAN12,
ZSCAN16, ZSCAN2, ZSCAN22, ZSCAN25, ZSCAN26, ZSCAN29, ZSCAN30, ZSCAN31, ZSCAN32, ZSCAN5A, ZSCAN9, ZSWIM1, ZSWIM3, ZSWIM4, ZSWIM6, ZSWIM7, ZSWIM8, ZSWIM9, ZUP1, ZWILCH, ZWINT, ZYG11B, ZYX, ZZEF1, ZZZ3
